GO term: WICH complex
Species: Mus musculus
Database: Gene Ontology annotations
Description: An ISWI complex that contains an ATPase subunit of the ISWI family (specifically SNF2H in mammals, which contain two ISWI homologs) and WSTF (Williams Syndrome Transcription Factor). WICH plays roles in regulation of RNAP I and III transcription and in DNA replication and repair.
Identifier: GO:0090535
Parent terms: is a ISWI-type complex
Aspect: cellular component
Evidence codes: IBA biological aspect of ancestor; IEA electronic annotation; ISO sequence orthology

Genes annotated directly (2):
- Baz1b (bromodomain adjacent to zinc finger domain, 1B): part of, IEA; IBA; ISO
- Smarca5 (SNF2 related chromatin remodeling ATPase 5): part of, IEA; ISO
